# regulation of endocrine process

Organism: Rattus norvegicus
Source: Gene Ontology annotations
Aspect: biological process
Evidence codes: IEA electronic annotation

Any process that modulates the frequency, rate or extent of an endocrine process, a process involving the secretion of or response to endocrine hormones. An endocrine hormone is a hormone released into the circulatory system.

Genes annotated directly (1):
- Crhr2 (corticotropin releasing hormone receptor 2): involved in, IEA

Further genes annotated to more specific terms (68):
Gnas, Kdm5b, Npy2r, Smad4, Tnf, Runx1, Pde1c, Gja1, Rab8b, Gal, Ren, Npvf, Tspo, Crhbp, Crh, Ecrg4, Ucn2, F2r, Cry2, Oprk1, Agtr2, Tac1, Tacr3, Nkx3-1, Lep,
Mfn2, Kcnk9, C1qtnf1, Galr1, Gnaq, Ghrl, Spp1, Oprm1, Fgfr1, Agtr1a, Cyp27b1, Tacr2, Pomc, Kcnn4, Bmp6, Lif, Gdf9, Cry1, Kiss1r, Inhba, Tp53, Cyp19a1, Fgfr4, Olr59, Fst,
F2rl1, Ptpn11, Pex5l, Acvr2a, Gja5, Inha, Agt, Inhbb, Foxl2, Vdr, Crhr1, Avpr1a, Kiss1, Nrg1, Retn, Dab2, Il6, Ucn

Identifier: GO:0044060
Synonyms: regulation of endocrine system process
Parent terms: is a regulation of system process
Regulates: regulates endocrine process
Child terms with annotated genes: regulation of gonadotropin secretion (21); regulation of corticotropin secretion (11); regulation of renin secretion into blood stream (6); regulation of parathyroid hormone secretion (5); regulation of steroid hormone secretion (32)
